Organism: Homo sapiens
Source: singleCellBase
Tissue: Placentas

Markers, PMID 28830992 (4):
CSF1R, CD14, CD53, AIF1

Markers, PMID 28830992 (4):
AIF1 CD14 CD53 CSF1R

Cell type: Myeloid cells, Placentas
Subtypes: Monocyptes_macrophages
Papers: Integrative single-cell and cell-free plasma RNA transcriptomics elucidates placental cellular dynamics
